Gene set: Primary ciliary dyskinesia
Organism: Homo sapiens
Source: Enrichr library Rare Diseases AutoRIF Gene Lists
Set type: genes associated with a disease
Resource: https://amp.pharm.mssm.edu/geneshot/

Genes (147):
- HP (haptoglobin)
- BCR (BCR activator of RhoGEF and GTPase)
- AK7 (adenylate kinase 7)
- MTR (5-methyltetrahydrofolate-homocysteine methyltransferase)
- ARL13B (ARF like GTPase 13B)
- RPGRIP1 (RPGR interacting protein 1)
- DNAAF19 (dynein axonemal assembly factor 19)
- SPAG6 (sperm associated antigen 6)
- DRC2 (dynein regulatory complex subunit 2)
- IFT172 (intraflagellar transport 172)
- DNAH11 (dynein axonemal heavy chain 11)
- MCIDAS (multiciliate differentiation and DNA synthesis associated cell cycle protein)
- DNAAF2 (dynein axonemal assembly factor 2)
- POLE (DNA polymerase epsilon, catalytic subunit)
- CCDC40 (coiled-coil domain 40 molecular ruler complex subunit)
- SPAG1 (sperm associated antigen 1)
- KIF3A (kinesin family member 3A)
- IFT88 (intraflagellar transport 88)
- UBC (ubiquitin C)
- DNALI1 (dynein axonemal light intermediate chain 1)
- COIL (coilin)
- BAD (BCL2 associated agonist of cell death)
- DRC1 (dynein regulatory complex subunit 1)
- CPLANE1 (ciliogenesis and planar polarity effector complex subunit 1)
- KIN (Kin17 DNA and RNA binding protein)
- NME7 (NME/NM23 family member 7)
- CD4 (CD4 molecule)
- LTB (lymphotoxin beta)
- ODF2 (outer dense fiber of sperm tails 2)
- SCD (stearoyl-CoA desaturase)
- C3 (complement C3)
- ZMYND10 (zinc finger MYND-type containing 10)
- LEFTY1 (left-right determination factor 1)
- PITX2 (paired like homeodomain 2)
- DNAAF11 (dynein axonemal assembly factor 11)
- FEV (FEV transcription factor, ETS family member)
- DNAH6 (dynein axonemal heavy chain 6)
- PKD1 (polycystin 1, transient receptor potential channel interacting)
- MUC5AC (mucin 5AC, oligomeric mucus/gel-forming)
- ERG (ETS transcription factor ERG)
- IFT46 (intraflagellar transport 46)
- C1D (C1D nuclear receptor corepressor)
- C2CD3 (C2 domain containing 3 centriole elongation regulator)
- DRC4 (dynein regulatory complex subunit 4)
- KIF3B (kinesin family member 3B)
- CXCL8 (C-X-C motif chemokine ligand 8)
- CEP290 (centrosomal protein 290)
- SHH (sonic hedgehog signaling molecule)
- CHAT (choline O-acetyltransferase)
- CCNO (cyclin O)
- DNAAF1 (dynein axonemal assembly factor 1)
- ODAD2 (outer dynein arm docking complex subunit 2)
- ODAD3 (outer dynein arm docking complex subunit 3)
- EGF (epidermal growth factor)
- ADO (2-aminoethanethiol dioxygenase)
- INVS (inversin)
- MOK (MOK protein kinase)
- FOXJ1 (forkhead box J1)
- DNAAF6 (dynein axonemal assembly factor 6)
- TMEM67 (transmembrane protein 67)
- CD14 (CD14 molecule)
- CRP (C-reactive protein)
- POR (cytochrome p450 oxidoreductase)
- RSPH1 (radial spoke head component 1)
- PKHD1 (PKHD1 ciliary IPT domain containing fibrocystin/polyductin)
- RHO (rhodopsin)
- APC (APC regulator of Wnt signaling pathway)
- DNAAF4 (dynein axonemal assembly factor 4)
- TMEM216 (transmembrane protein 216)
- CFAP221 (cilia and flagella associated protein 221)
- MSC (musculin)
- RPGR (retinitis pigmentosa GTPase regulator)
- MCC (MCC regulator of Wnt signaling pathway)
- PIP (prolactin induced protein)
- TMEM107 (transmembrane protein 107)
- RAB8A (RAB8A, member RAS oncogene family)
- RUVBL1 (RuvB like AAA ATPase 1)
- SCT (secretin)
- NPHP4 (nephrocystin 4)
- NTM (neurotrimin)
- DNAAF3 (dynein axonemal assembly factor 3)
- MAL (mal, T cell differentiation protein (MAL blood group))
- BBS1 (Bardet-Biedl syndrome 1)
- CFAP298 (cilia and flagella associated protein 298)
- CBLIF (cobalamin binding intrinsic factor)
- MUC5B (mucin 5B, oligomeric mucus/gel-forming)
- DPCD (deleted in primary ciliary dyskinesia homolog (mouse))
- DNAI2 (dynein axonemal intermediate chain 2)
- RSPH9 (radial spoke head component 9)
- MARCO (macrophage receptor with collagenous structure)
- GAN (gigaxonin)
- NOS2 (nitric oxide synthase 2)
- SPEF2 (sperm flagellar and cilia associated 2)
- DNAH9 (dynein axonemal heavy chain 9)
- C2 (complement C2)
- DNASE1 (deoxyribonuclease 1)
- HYDIN2 (HYDIN axonemal central pair apparatus protein 2 (pseudogene))
- RFX3 (regulatory factor X3)
- C5 (complement C5)
- CA2 (carbonic anhydrase 2)
- CCDC39 (coiled-coil domain 39 molecular ruler complex subunit)
- B9D1 (B9 domain containing 1)
- DR1 (down-regulator of transcription 1)
- TUBB (tubulin beta class I)
- ASL (argininosuccinate lyase)
- AHI1 (Abelson helper integration site 1)
- PKD2 (polycystin 2, transient receptor potential cation channel)
- OFD1 (OFD1 centriole and centriolar satellite protein)
- REN (renin)
- SRI (sorcin)
- TCTN2 (tectonic family member 2)
- RPGRIP1L (RPGRIP1 like)
- BBS4 (Bardet-Biedl syndrome 4)
- HYDIN (HYDIN axonemal central pair apparatus protein)
- POLL (DNA polymerase lambda)
- DYNC2H1 (dynein cytoplasmic 2 heavy chain 1)
- LOX (lysyl oxidase)
- BOLL (boule RNA binding protein)
- CFTR (CF transmembrane conductance regulator)
- STK36 (serine/threonine kinase 36)
- TCTN1 (tectonic family member 1)
- NPHP1 (nephrocystin 1)
- DNAI1 (dynein axonemal intermediate chain 1)
- GLI3 (GLI family zinc finger 3)
- SPAG16 (sperm associated antigen 16)
- DPY19L2 (dpy-19 like 2)
- RSPH4A (radial spoke head component 4A)
- MKS1 (MKS transition zone complex subunit 1)
- TMEM231 (transmembrane protein 231)
- AGA (aspartylglucosaminidase)
- F3 (coagulation factor III, tissue factor)
- ODAD1 (outer dynein arm docking complex subunit 1)
- DNAL1 (dynein axonemal light chain 1)
- NME8 (NME/NM23 family member 8)
- TTL (tubulin tyrosine ligase)
- CIC (capicua transcriptional repressor)
- DNAH5 (dynein axonemal heavy chain 5)
- RSPH6A (radial spoke head 6 homolog A)
- INPP5E (inositol polyphosphate-5-phosphatase E)
- RUVBL2 (RuvB like AAA ATPase 2)
- CC2D2A (coiled-coil and C2 domain containing 2A)
- KIF27 (kinesin family member 27)
- DNAH1 (dynein axonemal heavy chain 1)
- MALL (mal, T cell differentiation protein like)
- NOS3 (nitric oxide synthase 3)
- NODAL (nodal growth differentiation factor)
- STAR (steroidogenic acute regulatory protein)
